Organism: Homo sapiens
Source: Harmonizome dataset KEGG Pathways
Set type: pathway
Association: protein-pathway associations from curated pathways
Measurement: association by literature curation

Genes (30):
ABAT ALDH4A1 ALDH5A1 CAD CPS1 EARS2 EPRS1 GAD1 GAD2 GCLC GCLM GFPT1 GFPT2 GLS GLS2 GLUD1 GLUD2 GLUL GMPS GNPNAT1 GOT1 GOT2 GPT GPT2 GSR
GSS NADSYN1 NAGK PPAT QARS

Set: glutamate metabolism
The chemical reactions and pathways involving glutamate, the anion of 2-aminopentanedioic acid. (Gene Ontology, GO_0006536)
